FANCM-MHF complex
Schizosaccharomyces pombe, Gene Ontology annotations

A protein complex contains the proteins FANCM and MHF, or their orthologs, plays an essential role in DNA remodeling, protects replication forks, and is conserved in eukaryotes.

Identifier: GO:0071821
Parent terms: is a nuclear protein-containing complex
Aspect: cellular component
Evidence codes: IBA biological aspect of ancestor; IEA electronic annotation; IPI physical interaction; ISS sequence or structural similarity

Genes annotated directly (3):
- fml1 (ATP-dependent 3' to 5' DNA helicase): part of, ISS PMID:20347428
- mhf1 (protein mhf1): part of, IPI with mhf2 PMID:28977643; IEA; IBA
- mhf2 (FANCM-MHF complex subunit Mhf2): part of, IPI with mhf1 PMID:28977643; IBA
